Organism: Homo sapiens
Source: Gene Ontology annotations
Aspect: biological process
Evidence codes: IEA electronic annotation; ISS sequence or structural similarity; NAS non-traceable author statement

Genes annotated directly (2):
- CD2 (CD2 molecule): involved in, NAS PMID:12714509
- CLEC4D (C-type lectin domain family 4 member D): involved in, ISS; IEA

GO term: positive regulation of myeloid dendritic cell activation
Any process that stimulates, induces or increases the rate of myeloid dendritic cell activation.
Identifier: GO:0030887
Synonyms: up regulation of myeloid dendritic cell activation; up-regulation of myeloid dendritic cell activation; upregulation of myeloid dendritic cell activation
Parent terms: is a positive regulation of leukocyte activation; is a regulation of myeloid dendritic cell activation
Regulates: positively regulates myeloid dendritic cell activation
